# HS683

Organism: Homo sapiens
Source: Harmonizome dataset COSMIC Cell Line Gene CNV Profiles
Set type: cell line
Association: gene-cell line associations by copy number variation of gene across cell lines
Measurement: copy number variation by microarray

Human brain glioma cell line. Hs 683 was isolated from explant cultures of a glioma taken from the left temporal lobe of a 76 year old male Caucasian. (BRENDA Tissue and Enzyme Source Ontology, BTO_0002139)

Low copy number (47):
- RBSG2
- LHX3 (LIM homeobox 3)
- CARD9 (caspase recruitment domain family member 9)
- DNLZ (DNL-type zinc finger)
- DKFZP434A062 (uncharacterized LOC26102)
- GPSM1 (G protein signaling modulator 1)
- QSOX2 (quiescin sulfhydryl oxidase 2)
- CYP11B2 (cytochrome P450 family 11 subfamily B member 2)
- NOL10 (nucleolar protein 10)
- SPSB3 (splA/ryanodine receptor domain and SOCS box containing 3)
- NME3 (NME/NM23 nucleoside diphosphate kinase 3)
- KCNJ4 (potassium inwardly rectifying channel subfamily J member 4)
- TM6SF2 (transmembrane 6 superfamily member 2)
- NUBP2 (NUBP iron-sulfur cluster assembly factor 2, cytosolic)
- HAPLN4 (hyaluronan and proteoglycan link protein 4)
- MRPS34 (mitochondrial ribosomal protein S34)
- NCAN (neurocan)
- GATAD2A (GATA zinc finger domain containing 2A)
- MAU2 (MAU2 sister chromatid cohesion factor)
- IGFALS (insulin like growth factor binding protein acid labile subunit)
- MAPK8IP3 (mitogen-activated protein kinase 8 interacting protein 3)
- KLF2 (KLF transcription factor 2)
- EME2 (essential meiotic structure-specific endonuclease subunit 2)
- SUGP1 (SURP and G-patch domain containing 1)
- CD99 (CD99 molecule (Xg blood group))
- MXRA5 (matrix remodeling associated 5)
- ARSH (arylsulfatase family member H)
- PRKX (protein kinase cAMP-dependent X-linked catalytic subunit)
- LINC01546 (long independently transcribed non-coding RNA 1546)
- ARSF (arylsulfatase F)
- IZUMO3 (IZUMO family member 3)
- IFNA4 (interferon alpha 4)
- IFNA17 (interferon alpha 17)
- IFNA16 (interferon alpha 16)
- IFNA14 (interferon alpha 14)
- IFNA10 (interferon alpha 10)
- IFNA7 (interferon alpha 7)
- IFNA22P (interferon alpha 22, pseudogene)
- IFNA5 (interferon alpha 5)
- KLHL9 (kelch like family member 9)
- ELAVL2 (ELAV like RNA binding protein 2)
- IFNA6 (interferon alpha 6)
- IFNA13 (interferon alpha 13)
- IFNA2 (interferon alpha 2)
- IFNA8 (interferon alpha 8)
- IFNA1 (interferon alpha 1)
- IFNE (interferon epsilon)
